Organism: Homo sapiens
Source: ChEA3 tissue library, liver
Content: genes co-expressed with the factor in samples of this tissue

Co-expressed genes (300):
MASP1, PAH, GYS2, ALDH5A1, MAT1A, GC, NADK2, EHHADH, FMO3, SLC25A13, ABAT, EPB41L4B, HAO1, ST6GAL1, BHMT2, F9, C8B, DMGDH, ABCA8, CYP4F3, DHTKD1, SRD5A1, F11, PBLD, CPN2,
C1RL, C6, CYP4V2, OGDHL, A1CF, ENTPD5, LPIN2, RETSAT, ADH6, XDH, ALDOB, MTARC2, ALDH8A1, CYP2J2, ARHGEF26, PLPP3, SLC6A1, CDO1, NR1H4, HSD17B4, ACSM2A, PANK1, SLC38A4, KLKB1, CYP4A11,
C8A, SEPSECS, HLF, RAPH1, MYO1B, DPYS, GGCX, AQP9, PIPOX, SHMT1, C1S, MCCC2, GCKR, AADAC, GATM, HMGCS2, CYP2C9, ITIH1, MMUT, FMO4, ACOX1, MTHFD1, TAPT1, KMO, ACADSB,
SARDH, TFR2, AFM, MTND4P20, TMT1A, SLC23A2, BAAT, FAM8A1, SLC16A2, ENPEP, AR, CYP8B1, ALB, ABCA6, SLC27A2, LONP2, HSD11B1, C1R, DUSP16, GNE, ZCCHC2, LPAL2, ACSM2B, ACSL1, ADH1B,
MBL2, ITIH4, KNG1, CD302, SERPINC1, ABCC6, SLC2A2, CFH, SLC35D1, N4BP2L1, CTSO, GLYATL1, ACOT12, CPS1, IQGAP2, APOF, ABCG8, GHR, SUCLG2, ABCA9, F13B, ALDH2, NNT, ALDH6A1, ACADL,
MAOB, ARG1, SULT2A1, WWP1, CYP4F2, SCP2, SERPINA11, BCO2, SORBS2, ACACB, NUGGC, SORL1, SLC30A10, PON1, PCCA, IGF1, CHN2, CYP3A5, SIK2, PNPO, CLPX, NDRG2, SEPHS2, HSD17B6, NGEF,
EVA1A, ADH1C, SLCO1B1, CYP4A22, SYBU, APOL6, AASS, ACSM5, SERPIND1, HSD17B13, CYP27A1, FMO5, RP5-966M1.6, SEC24B, SLC25A18, KCND3, UGP2, PCK1, COBLL1, DEPDC7, RANBP10, C2, EPHX2, AKR1C6P, SLC47A1,
NR5A2, FAM110C, AZGP1, PLG, IYD, OTC, HAO2, SLC41A2, CGNL1, HSDL2, SLC28A1, SLC22A3, GPT2, ADHFE1, HNMT, SLC25A15, ALDH1B1, MPDZ, SLC25A27, SERPING1, DBT, PIK3R1, PGM1, BDH1, SIRT5,
RP4-608O15.3, APBA1, CFHR4, CREBL2, PHAF1, MOGAT2, PROX1, RUNDC3B, HOOK1, ATP2B2, AGMO, TTC38, CAT, CYP2C8, UPB1, ORMDL3, GBA3, CISH, SLC13A5, TDO2, ALDH4A1, ZNF385B, IVD, AZGP1P1, AC005336.4,
MYRIP, MMAA, HGD, SLC22A1, TRPM8, CFHR3, CYP39A1, DBH, SS18L1, ACADM, ALDH9A1, LDHD, OAF, ABCG5, CIDEB, GBP7, SORD, C3, TMEM220, CFHR1, TTPA, RORC, KLF11, MTTP, PRG4,
HJV, HOGA1, SLC22A10, ECM2, INHBC, SLC10A1, F5, FBP1, CP, PAIP2B, SLC22A25, PFKFB1, CYP2C18, RAPGEF4, FAM20A, ST3GAL6, PROC, ACBD5, CBS, BCKDHB, ADH1A, CYP2A6, PCTP, GLYAT, BHMT,
SLC46A3, C4BPB, ACOX2, ALDH1L1, ERLIN1, HS3ST3B1, MIA3, RNF152, BLNK, PON3, GOT2, CD14, SERPINA6, MOCS1, GPD1, MTARC1, CPB2, LIN7A, DHODH, HPR, SLC31A1, HYAL1, ACSS3, LCAT, UROC1

Transcription factor: SALL1 (spalt like transcription factor 1)
